Organism: Canis lupus familiaris
Source: Gene Ontology annotations
Aspect: biological process
Evidence codes: IEA electronic annotation; IMP mutant phenotype

Genes annotated directly (3):
- EDEM2 (ER degradation enhancing alpha-mannosidase like protein 2): involved in, IEA
- EDEM1 (ER degradation enhancing alpha-mannosidase like protein 1): involved in, IEA
- BCAP31 (B cell receptor associated protein 31): involved in, IMP (has input PR:000001044; part of positive regulation of ERAD pathway) PMID:18555783; IEA

GO term: positive regulation of retrograde protein transport, ER to cytosol
Any process that activates or increases the frequency, rate or extent of retrograde protein transport, ER to cytosol.
Identifier: GO:1904154
Synonyms: positive regulation of protein dislocation from ER; positive regulation of protein retrotranslocation from ER; positive regulation of retrograde protein transport, endoplasmic reticulum to cytosol; up regulation of protein dislocation from ER; up regulation of retrograde protein transport, endoplasmic reticulum to cytosol; up regulation of retrograde protein transport, ER to cytosol
Parent terms: is a positive regulation of protein transport; is a regulation of retrograde protein transport, ER to cytosol
Regulates: positively regulates retrograde protein transport, ER to cytosol
